Organism: Homo sapiens
Source: Harmonizome dataset HMDB Metabolites of Enzymes
Set type: metabolite
Association: protein-metabolite associations by manual literature curation
Measurement: association by literature curation

Genes (34):
APOA1, APOA4, APOA5, APOB, APOC3, APOE, CD36, CEL, CES1, CETP, CPT1A, CPT1B, CPT2, DGAT1, DGAT2, LIPA, LIPC, LIPE, LIPF, LIPG, LPL, MGLL, MOGAT1, MOGAT2, MOGAT3,
MTTP, P4HB, PLB1, PNLIP, PNLIPRP1, PNLIPRP2, PNPLA3, PNPLA4, SLC27A1

Set: TG(22:0/20:4(8Z,11Z,14Z,17Z)/20:3n6)
Link: http://www.hmdb.ca/metabolites/HMDB46894
